KCNN3
Homo sapiens, Harmonizome dataset Pathway Commons Protein-Protein Interactions

potassium channel, calcium activated intermediate/small conductance subfamily N alpha, member 3. Action potentials in vertebrate neurons are followed by an afterhyperpolarization (AHP) that may persist for several seconds and may have profound consequences for the firing pattern of the neuron. Each component of the AHP is kinetically distinct and is mediated by different calcium-activated potassium channels. This gene belongs to the KCNN family of potassium channels. It encodes an integral membrane protein that forms a voltage-independent calcium-activated channel, which is thought to regulate neuronal excitability by contributing to the slow component of synaptic AHP. This gene contains two CAG repeat regions in the coding sequence. It was thought that expansion of one or both of these repeats could lead to an increased susceptibility to schizophrenia or bipolar disorder, but studies indicate that this is probably not the case. Alternatively spliced transcript variants encoding different isoforms have been found for this gene. [provided by RefSeq, Feb 2011] (NCBI Entrez Gene Database, 3782)

Link: http://www.ncbi.nlm.nih.gov/gene/3782
Set type: interacting protein
Association: protein-protein associations from low-throughput or high-throughput protein-protein interaction data
Measurement: association by data aggregation

Genes (7):
RAB5A UBC CALM1 APP CAV1 DNM2 TAF1
